RPMI-8402
Homo sapiens, Harmonizome dataset COSMIC Cell Line Gene CNV Profiles

Human T cell acute lymphoblastic leukemia cell line; established from the peripheral blood of a 16-year-old woman with acute lymphoblastic leukemia (ALL) in 1972. (BRENDA Tissue and Enzyme Source Ontology, BTO_0001880)

Set type: cell line
Association: gene-cell line associations by copy number variation of gene across cell lines
Measurement: copy number variation by microarray

Low copy number (3):
MTRNR2L6, PRSS1, TARP
